U6 snRNA (adenine(43)-N6)-methyltransferase activity
Xenopus tropicalis, Gene Ontology annotations

Catalysis of the reaction: adenosine in U6 snRNA + S-adenosyl-L-methionine = H+ + N(6)-methyladenosine in U6 snRNA + S-adenosyl-L-homocysteine.

Identifier: GO:0120048
Synonyms: U6 snRNA m(6)A methyltransferase activity
Parent terms: is a snRNA methyltransferase activity
Aspect: molecular function
Evidence codes: IEA electronic annotation

Genes annotated directly (1):
- mettl16 (methyltransferase 16, RNA N6-adenosine): enables, IEA
